Organism: Homo sapiens
Source: Enrichr library Rummagene signatures
Set type: gene sets mined from supplementary tables of open-access papers
Resource: https://rummagene.com/

Labelled up (116):
- ACTR8 (actin related protein 8)
- ACY1 (aminoacylase 1)
- AGPS (alkylglycerone phosphate synthase)
- AHCY (adenosylhomocysteinase)
- AK2 (adenylate kinase 2)
- ANAPC1 (anaphase promoting complex subunit 1)
- APEH (acylaminoacyl-peptide hydrolase)
- ARIH2 (ariadne RBR E3 ubiquitin protein ligase 2)
- ATIC (5-aminoimidazole-4-carboxamide ribonucleotide formyltransferase/IMP cyclohydrolase)
- ATP5F1A (ATP synthase F1 subunit alpha)
- ATP5MC3 (ATP synthase membrane subunit c locus 3)
- ATP6V1G1 (ATPase H+ transporting V1 subunit G1)
- AVPI1 (arginine vasopressin induced 1)
- BOLA3 (bolA family member 3)
- BYSL (bystin like)
- CAPN7 (calpain 7)
- CCDC51 (coiled-coil domain containing 51)
- CDC25A (cell division cycle 25A)
- CHCHD4 (coiled-coil-helix-coiled-coil-helix domain containing 4)
- CHD1 (chromodomain helicase DNA binding protein 1)
- CHST10 (carbohydrate sulfotransferase 10)
- CLASP2 (cytoplasmic linker associated protein 2)
- CNOT9 (CCR4-NOT transcription complex subunit 9)
- CRY1 (cryptochrome circadian regulator 1)
- DDX11 (DEAD/H-box helicase 11)
- DDX11L8 (DEAD/H-box helicase 11 like 8 (pseudogene))
- DDX12P (DEAD/H-box helicase 12, pseudogene)
- DFFA (DNA fragmentation factor subunit alpha)
- E2F6 (E2F transcription factor 6)
- EAF1 (ELL associated factor 1)
- EIF2B5 (eukaryotic translation initiation factor 2B subunit epsilon)
- EIF4A3 (eukaryotic translation initiation factor 4A3)
- EML4 (EMAP like 4)
- FAHD2A (fumarylacetoacetate hydrolase domain containing 2A)
- FAHD2B (fumarylacetoacetate hydrolase domain containing 2B)
- FASTKD1 (FASTK mitochondrial RNA regulator 1)
- FASTKD2 (FASTK mitochondrial RNA regulator 2)
- FASTKD5 (FASTK mitochondrial RNA regulator 5)
- GALE (UDP-galactose-4-epimerase)
- GDAP1 (ganglioside induced differentiation associated protein 1)
- GFM1 (G elongation factor mitochondrial 1)
- HADHA (hydroxyacyl-CoA dehydrogenase trifunctional multienzyme complex subunit alpha)
- HDHD5 (haloacid dehalogenase like hydrolase domain containing 5)
- HEXIM1 (HEXIM P-TEFb complex subunit 1)
- HIGD1A (HIG1 hypoxia inducible domain family member 1A)
- HSPD1 (heat shock protein family D (Hsp60) member 1)
- HSPE1 (heat shock protein family E (Hsp10) member 1)
- IMMT (inner membrane mitochondrial protein)
- IP6K1 (inositol hexakisphosphate kinase 1)
- ITGB1BP1 (integrin subunit beta 1 binding protein 1)
- KCNQ5 (potassium voltage-gated channel subfamily Q member 5)
- KTI12 (KTI12 chromatin associated homolog)
- LDHB (lactate dehydrogenase B)
- LRPPRC (leucine rich pentatricopeptide repeat containing)
- LSG1 (large 60S subunit nuclear export GTPase 1)
- M6PR (mannose-6-phosphate receptor, cation dependent)
- MARS2 (methionyl-tRNA synthetase 2, mitochondrial)
- MDH1 (malate dehydrogenase 1)
- ME2 (malic enzyme 2)
- METTL2A (methyltransferase 2A, tRNA N3-cytidine)
- METTL2B (methyltransferase 2B, tRNA N3-cytidine)
- MLH1 (mutL homolog 1)
- MRPL35 (mitochondrial ribosomal protein L35)
- MRPS25 (mitochondrial ribosomal protein S25)
- MRPS28 (mitochondrial ribosomal protein S28)
- MRPS5 (mitochondrial ribosomal protein S5)
- MTIF2 (mitochondrial translational initiation factor 2)
- MTX2 (metaxin 2)
- NARS1 (asparaginyl-tRNA synthetase 1)
- NDUFS1 (NADH:ubiquinone oxidoreductase core subunit S1)
- NGLY1 (N-glycanase 1)
- NKIRAS1 (NFKB inhibitor interacting Ras like 1)
- NOP56 (NOP56 ribonucleoprotein)
- NUCLEOLIN (nucleolin multifunctional protein)
- NUP205 (nucleoporin 205)
- NUP93 (nucleoporin 93)
- OPA1 (OPA1 mitochondrial dynamin like GTPase)
- OTUD3 (OTU deubiquitinase 3)
- OXNAD1 (oxidoreductase NAD binding domain containing 1)
- OXSM (3-oxoacyl-ACP synthase, mitochondrial)
- PAXIP1 (PAX interacting protein 1)
- PDSS1 (decaprenyl diphosphate synthase subunit 1)
- PHF7 (PHD finger protein 7)
- PLB1 (phospholipase B1)
- PPAT (phosphoribosyl pyrophosphate amidotransferase)
- PSMB7 (proteasome 20S subunit beta 7)
- PWP1 (PWP1 homolog, endonuclein)
- RAVER2 (ribonucleoprotein, PTB binding 2)
- RBM19 (RNA binding motif protein 19)
- ROBO2 (roundabout guidance receptor 2)
- RPUSD3 (RNA pseudouridine synthase D3)
- RRP1B (ribosomal RNA processing 1B)
- SACM1L (SAC1 like phosphatidylinositide phosphatase)
- SDHB (succinate dehydrogenase complex iron sulfur subunit B)
- SETMAR (SET and mariner transposase domain methyltransferase)
- SFXN4 (sideroflexin 4)
- SLC25A25 (solute carrier family 25 member 25)
- SLC31A1 (solute carrier family 31 member 1)
- SLC39A11 (solute carrier family 39 member 11)
- SLC44A1 (solute carrier family 44 member 1)
- SPR (sepiapterin reductase)
- SPRYD4 (SPRY domain containing 4)
- SUCLG1 (succinate-CoA ligase GDP/ADP-forming subunit alpha)
- SUZ12 (SUZ12 polycomb repressive complex 2 subunit)
- TMEM177 (transmembrane protein 177)
- UBA2 (ubiquitin like modifier activating enzyme 2)
- UBP1 (upstream binding protein 1)
- UCHL5 (ubiquitin C-terminal hydrolase L5)
- UCK1 (uridine-cytidine kinase 1)
- UMPS (uridine monophosphate synthetase)
- WBP11 (WW domain binding protein 11)
- WDR12 (WD repeat domain 12)
- WDR43 (WD repeat domain 43)
- XPO1 (exportin 1)
- YOD1 (YOD1 deubiquitinase)
- ZNF326 (zinc finger protein 326)

Set: PMC9545041-PCMR-35-517-s005.xlsx-WGCNA modules-Up Blue
Study: PMC9545041
